hsa-miR-205
Homo sapiens, Harmonizome dataset TargetScan Predicted Nonconserved microRNA Targets

Link: http://www.targetscan.org/cgi-bin/targetscan/vert_70/targetscan.cgi?mirg=hsa-miR-205
Set type: microRNA
Association: target gene-microRNA associations predicted using nonconserved miRNA seed sequences
Measurement: association by computational motif search

Genes (400):
GPX8, PABIR3, SLC25A21, CCT8L2, EEF1AKMT3, BNIP5, SPINK13, RHPN2, SCRN2, RBM41, TMEM144, DRAM1, CFL2, KALRN, DDX55, VCF2, SKAP2, AGBL3, CYLC2, GLYATL1, C9orf40, PSMA4, FAM114A2, KPNA1, BLTP3B,
CFAP65, KLK12, EFNA2, LINC03122, SLC30A9, ZNFX1, PF4V1, ZNF184, SHLD2, CIAO1, CAMSAP2, CCDC80, IBA57, ADGRE2, USP29, LYN, ZNF606, TMEM14B, STYK1, DMXL2, PRPF38A, PCSK5, POU2F2, AP4M1, TCAIM,
UBA52, UGT3A1, HSPA13, MOB3B, C11ORF48, MIR205HG, CCNY, TIMCC, PKD2L1, GLRB, CPT1A, CDPF1, LETM1, DISC1, CRTC2, ATP6V0A4, SCNN1A, EDN3, CD302, GPR156, RBBP8, DNAJB14, KBTBD8, SIM2, MAGOHB,
ACP1, FRAT1, TPM4, LY75-CD302, ABCA10, SLC35A3, PNN, PAPPA2, ZBTB16, ATP5MC3, C6orf89, KDELR3, KDM4B, DLG2, NCAPG, GSTM4, CARD8, TMEM170A, DRAM2, SLC30A8, PATJ, ZNF615, UVRAG, AARS2, RPL31,
CLIP1, CISD3, IQGAP1, YES1, PAM, CTSO, PDK3, CMTM4, CHRAC1, SH2D4B, PGAP3, BTN3A2, LILRA1, SLIT3, ARL4D, USP51, ZNF326, NAA50, FAM218A, ZNF597, ZNF701, ZNF35, ABCB5, TTC3, TTC9C,
TMED5, COX11, PM20D2, GCC2, C5orf22, SUSD6, KLRG1, NAPB, MSH2, CMBL, TAF11, RBBP4, CNNM1, TBC1D26, ZFP64, CYTH3, ENDOD1, TAF9, LPCAT1, CHMP2B, CCR8, DPYD, FAM177A1, MAP6, CARD18,
CASP12, SLC6A2, RGPD6, N4BP2, SPAG1, RGPD8, DCDC2, PHETA2, GJB7, STK38L, NOTCH2NLA, CRACDL, WFIKKN2, FBXO33, ERI1, RGPD4, NID2, E2F3, H2AJ, EPB41L4B, RGPD5, CWC27, PNPLA8, SNRPF, RAB33B,
ZMAT4, ZIK1, PCP4L1, GHITM, ATP10A, TIGAR, ETFBKMT, CYBB, SIRT5, PTGR1, ENY2, HEMK2, GSTM2, GSTM1, HCFC2, CAT, NHLRC2, NCOR1, SEMA3E, APRG1, CATSPER2, SRP9, SH2D6, ZBTB3, NIPA2,
EOLA1, USP38, EOLA2, CD24, ITIH5, FNDC5, DCAF1, PTCHD4, PHC3, GARIN1B, CDK14, MDH2, NKAPD1, GIGYF2, ALDH3B1, TBX21, BDP1, DEUP1, IL15, GFM1, ZNF124, PCYOX1, PPIL2, ZBTB2, FAT1,
RYR3, BTN3A1, KYAT3, RAB8A, TWIST2, PCSK1, DRC8, ZNF347, SEC24B, IFT54, SDR16C5, TRMT1L, MSL2, SLC39A14, CEP85L, ELMOD2, AP3M2, ADAMTS18, ST3GAL6, CXXC4, PFAS, CES1, RHOQ, HDAC9, NEXN,
SLC26A2, PTCHD1, CCDC87, COL9A3, SYNPO2, STAG1, NR3C1, PPDPFL, GUCD1, SQLE, LTA, EPHX4, NOTCH4, MYSM1, LMO3, CLEC10A, SERINC3, STX2, HSD17B6, HSPA12B, GIN1, MLPH, FEZ1, DBF4, OPALIN,
GCA, NCAN, LINC02897, CRACR2B, DCN, FAM32A, PAQR8, FUT1, ATG2B, NCAM2, CHCHD3, NUDCD2, ALS2, SLC66A1LP, VEZF1, WDR43, RXFP3, NIPSNAP3A, NEK1, GPR135, SCN3A, AQP9, ZNF502, HACE1, CDIP1,
PRDM12, CLEC4F, RNF168, ZNF800, LHFPL4, LIPH, PHF14, DAPP1, MARK1, AKAIN1, TSPAN7, MGST2, AREL1, SNU13, RIMOC1, KCNJ13, JADE1, C5orf63, CAB39L, MINAR1, KDM4C, CNIH1, CEACAM6, NUDT16, GNE,
NGEF, UTP3, SLC51A, TIMD4, BORCS7, LINC01565, ANKRD7, SCOC, KDM5A, VWA5B1, TOR1AIP2, UNC93A, SLC41A1, ANTXR1, OGFOD3, MS4A14, WFDC6, POLR3GL, CCDC144NL, PABPC1L, TMEM182, MECR, C17orf78, KCNMA1, B3GNT5,
AHR, CCDC191, KAT2B, KICS2, SELENOH, OGN, LACTB, THUMPD3, RPL15, TWF1, CCNJ, GDPD1, PDE12, STMND1, TAPT1, ZFYVE16, SCYL2, SELE, PDE4D, GRB14, PROX1, LANCL2, ZNF672, GPAM, MAN1A1,
AK2, CSN1S1, TMEM47, ZNF24, IGSF5, BPGM, ESS2, SARAF, ARPP21, MTMR10, VPS54, RASAL1, LILRB2, KIAA0319, CSTPP1, ZFPL1, PHB1, GHDC, PCSK6, LRRIQ3, HJV, STOML1, HBB, CDADC1, COG5
